negative regulation of kidney smooth muscle cell differentiation
Rattus norvegicus, Gene Ontology annotations

Any process that stops, prevents or reduces the frequency, rate or extent of kidney smooth muscle cell differentiation.

Identifier: GO:2000357
Parent terms: is a negative regulation of smooth muscle cell differentiation; is a regulation of kidney smooth muscle cell differentiation
Regulates: negatively regulates kidney smooth muscle cell differentiation
Aspect: biological process
Evidence codes: ISO sequence orthology; ISS sequence or structural similarity

Genes annotated directly (1):
- Shh (sonic hedgehog signaling molecule): involved in, ISS; ISO
